Organism: Homo sapiens
Source: miEAA, miRPathDB GO Biological process mature

microRNAs (3):
hsa-let-7i-3p, hsa-miR-153-3p, hsa-miR-448

microRNA set: monoamine transport
